Transcription factor: ZFAT (zinc finger and AT-hook domain containing)
Species: Homo sapiens
Database: DoRothEA, low-confidence levels D and E
Confidence scale: A (highest, curated) to E (lowest, predicted from motifs or co-expression)

Confidence E, positive mode of regulation (257):
AARS1, ACO2, ACOT1, ACOT2, ACTR1A, ADD1, ALG1, ALG12, AMBRA1, ANKFY1, ANKRD40, ANXA6, AP1M1, AP2B1, AP5S1, ARHGAP35, ARHGEF11, ARMC6, ARMH3, ASCC1, ATXN1L, BLTP2, BRPF3, BTD, C1GALT1C1,
CALM1, CAMK2G, CCDC134, CCDC136, CCDC71, CCT5, CCT7, CDK5RAP2, CHCHD4, CHMP7, CLPB, CLPTM1, COPG1, COPS7A, CORO1B, COX10, CRADD, CTCF, CTNNBL1, CUL1, CYB561A3, DAG1, DCTN1, DDB1, DENND1A,
DFFA, DGKA, DHX8, DMAC2, DNAJC13, DNAJC14, DPF2, DYNC1H1, ECSIT, EEFSEC, ELP3, ELP6, EMC3, ENOX2, EPRS1, ERGIC3, ESYT1, EXTL3, FAIM, FAM193A, FARS2, FBXO30, FIZ1, FLII, FTSJ3,
GANAB, GCDH, GET3, GLB1, GLYR1, GPKOW, GTF3C1, HAGH, HCFC1, HDLBP, HERC2, HIP1, HIRIP3, HNRNPUL1, HTATSF1, HUWE1, ICMT, ILRUN, INCENP, INO80, INTS1, INTS7, IP6K3, IPO13, IPO9,
IQCE, KANK2, KAT5, KBTBD4, KIF1C, LARP7, LEO1, LZIC, MAD1L1, MAPKAP1, MBTPS1, MED16, METTL13, MICALL1, MOB3A, MRM1, MRPS14, MRPS16, MTOR, MXD1, MYCBP2, NABP2, NACC2, NBAS, NCAPG2,
NCOA6, NDRG3, NEK9, NFE2L1, NFIC, NFKB1, NIPSNAP2, NMT1, NPTXR, NSD1, NUBP1, NUDT9, NUP62, OGDH, OPA3, PAF1, PARP1, PARVA, PCBP1, PCMT1, PDCL3, PFKM, PHAX, PHB1, PI4KA,
PLOD1, PNMA1, POLA1, POLR1A, PPM1G, PPP1R11, PPP6R1, PRCC, PRDM11, PRDX1, PRIM2, PRKDC, PSMB6, PSMD4, RAB8A, RAVER1, RCC1L, REXO4, RGP1, RIC8A, RNF123, RNF167, RNF216, RNF220, RNF26,
RNF41, RPAP1, RPL36A, RPTOR, RRAGA, RSU1, RTF2, RTL6, SAE1, SCAMP2, SCAP, SEC24C, SF3A1, SF3B3, SLC25A38, SLC38A10, SLC41A3, SMARCAL1, SMARCB1, SMC1A, SND1, SNUPN, SNX12, SNX19, SON,
SP2, SPHK2, SPOP, SPRYD3, SRCAP, SSRP1, ST3GAL2, ST6GAL1, STIM1, STRIP1, STT3A, SUPT16H, SVIL, SYNC, SYS1, SZRD1, TADA3, TAF6, TBC1D14, TCOF1, TECPR2, TEX261, TFIP11, THADA, THAP11,
THTPA, TIMM22, TLN1, TM9SF4, TMED1, TMEM109, TMEM129, TTC7A, TTI1, TTI2, UBA1, UBE3C, UGGT1, UNC13B, UNC45A, USP19, USP5, VAC14, VEZF1, VPS11, VPS35L, VRK1, WIZ, ZBTB40, ZC3H10,
ZC3H13, ZDHHC4, ZMYM2, ZNF341, ZNF407, ZNF438, ZNF689
